FAM83D
Homo sapiens, Enrichr library BioPlex 2017

Set type: proteins that physically interact with the named protein or belong to its complex
Resource: http://bioplex.hms.harvard.edu/

Genes (13):
BACH1, BBS7, CCDC40, CSNK1A1, CSNK1D, DYNC1I1, GMNN, HMMR, NMD3, NPAS1, POTEB, PSMC3, TRAK2
